# CD74 (CD74 molecule)

Organism: Homo sapiens
Source: ChIP-Atlas target genes
Method: ChIP-seq peaks within 5 kb of the transcription start site, averaged over public experiments; at most 1,000 genes are listed

Genes ranked by mean peak score (280):
EEF1A1, VOPP1, DUX4, RHEX, MPEG1, BIRC3, TMEM138, CYB561A3, R3HDM4, BLK, ARSG, MAPKAPK2, CD37, RALGDS, HIVEP1, CDKN1A, LOC102723996, ICOSLG, SHISAL2A, SH2B3, PPCDC, ASB2, NCF1, THEMIS2, LIMD2,
IGLL5, LDLRAD4, ECE1, CENPM, CD82, MAP1LC3B2, TRPV3, LSP1, HLA-DMB, PPFIBP2, PTAFR, KMT2E, CXXC5, TMEM116, ERP29, SELPLG, APOBEC3B, SMAD3, PDE4B, NRROS, CPNE5, ZNF101, ATP13A1, BANK1, TLR6,
CYFIP2, TNFRSF18, PARP15, ZNF791, ZNF490, NCF2, COL23A1, NFKBIA, ELK3, SQSTM1, MS4A1, ZNF595, NFKB1, CD55, TMEM229B, RRM2B, BHLHE40, PPP1R9B, BCL3, TACC1, SYCP3, SPATA13, DNAH1, TBL1X, MEF2D,
PKM, SKIL, AP1B1, INAVA, PEA15, CSK, TTC21A, RARA, GORASP1, DAPP1, ZFYVE26, RAD51B, TIGIT, NFKBID, HCST, P2RX1, MAP3K8, DNAJB2, ZBTB4, SLC35G6, POLR2A, TMT1A, PIANP, MAP2K3, LILRB2,
ENTPD1, SPATC1, BRD4, PNRC1, ICAM2, CTSZ, CNR1, CXCR3, WDR81, CD74, UPK3A, SOCS3, PRDM2, GRN, CCR7, CNPY3, SH3BP5, TRAF1, RAB22A, RGS1, RASSF2, SMIM14, SRSF7, LYSMD2, LGR6,
GPR18, LOC102724652, CRYAA, FMNL1, KAT6A, NR4A1, TYROBP, SIRT4, FCER2, FRG2, WDR74, E2F5, NGB, DENND4B, SNX16, IL16, TMEM107, RHOF, ZEB2, RASA3, MAN2A2, RAB24, PRELID1, BBC3, GALR1,
IL6R, UBE2J1, SPIB, STK17B, CHMP7, PISD, TSPAN5, SIRPA, RXFP4, FMO1, ADGRG5, SYK, UNK, H3-3B, WHAMM, HSH2D, RGS2, RIPOR1, GSTP1, IRF2, SLC38A2, SBF1, IFIT3, LIMD1, CELF2,
CD69, DBNL, ST6GALNAC4, SEC14L1, POLDIP3, DGAT2, MTRNR2L1, CXCR5, IL21R, RHOH, SYNE2, CYTH4, ADAM8, LRRK2, COXFA4, DPEP3, TNNI2, SERPINF1, PPP1R16B, ARHGAP25, CLUH, ZEB1, SMG9, ING1, UBE3C,
HNRNPUL1, STAT3, RPL36AL, MGAT2, PER1, PABPC1, HMOX1, DUSP2, CERK, BTG1, SYNE3, SNAI3, NCF4, MAST3, IL12RB1, ATF4, ZNF831, DNM1L, ARID5A, SLC6A9, ATF7IP, ABCA7, RHOB, CPQ, LCK,
FAM167B, EML2, CXCR4, ACTR3, C11orf24, SCNM1, LYSMD1, IRF1, SLC15A3, HMGA1, WDFY4, PIK3IP1, ADORA2A, MANBA, POU2F2, SH3BP2, LEPROTL1, FCHO1, DNM2, SPTBN5, SPOP, C2CD2, LTA4H, CYBA, SLC41A2,
ARHGEF10L, SRSF2, MFSD11, RPL13, BCL2L13, AIM2, PYM1, PDCD1, DGKA, TNFRSF6B, CCDC57, THAP12, GVQW3, TAF12, NFKBIZ, H2BC21, H2AC21, H2AC20, JUNB, WIPI2, UBC, STAT1, PTPN6, DNAJA1, APTX,
H2AX, DNAJB4, CYSTM1, ZKSCAN8, CD84
